Organism: Sus scrofa
Source: Gene Ontology annotations
Aspect: biological process
Evidence codes: IEA electronic annotation

Genes annotated directly (2):
- PROX1 (prospero homeobox 1): involved in, IEA
- PROX2 (prospero homeobox 2): involved in, IEA

Further genes annotated to more specific terms (1):
NR2F2

GO term: lymphatic endothelial cell differentiation
The process in which a venous blood vessel endothelial cell acquires specialized features of a lymphatic vessel endothelial cell, a thin flattened cell that lines the inside surfaces of lymph vessels.
Identifier: GO:0060836
Parent terms: is a endothelial cell differentiation; part of lymph vessel development
Child terms with annotated genes: lymphatic endothelial cell fate commitment (2)
